attachment of GPI anchor to protein
Schizosaccharomyces pombe, Gene Ontology annotations

A transamidation reaction that results in the cleavage of the polypeptide chain and the concomitant transfer of the GPI anchor to the newly formed carboxy-terminal amino acid of the anchored protein. The cleaved C-terminal contains the C-terminal GPI signal sequence of the newly synthesized polypeptide chain.

Identifier: GO:0016255
Parent terms: is a protein maturation; part of GPI anchored protein biosynthesis
Aspect: biological process
Evidence codes: IBA biological aspect of ancestor; IEA electronic annotation; NAS non-traceable author statement

Genes annotated directly (5):
- gaa1 (GPI-anchor transamidase complex subunit Gaa1): involved in, NAS PMID:15003443; IBA
- gab1 (Pig-U family GPI transamidase subunit): involved in, NAS PMID:15003443; IEA; IBA
- gpi16 (pig-T family GPI synthesis protein): involved in, NAS PMID:15003443; IEA; IBA
- gpi17 (putative pig-S family phosphatidylinositol-glycan biosynthesis protein): involved in, NAS PMID:15003443; IEA; IBA
- gpi8 (GPI-anchor transamidase): involved in, NAS PMID:15003443; IEA; IBA

Complexes and other annotated entities (1):
- GPI-anchor transamidase complex: involved in, NAS PMID:15003443
